# BHLHA15 (basic helix-loop-helix family member a15)

Organism: Homo sapiens
Source: ChEA3 tissue library, retina
Content: genes co-expressed with the factor in samples of this tissue

Co-expressed genes (300):
PRR18, MON1A, ZNF444P1, TNFRSF18, CRB3, PGAP6, ECHDC3, CLDN23, DPP7, WNT9A, FZD9, ALG3, PAK6, KCNQ4, ATP13A1, GAK, SPNS1, ATG2A, LSR, SLC38A12, MCOLN1, PREB, WDR24, LRRC61, RPN1,
ALDH4A1, EEIG1, SLC35C1, ESPNL, CCDC106, B4GALT3, SCAMP2, ZNF296, CLDN3, NEU1, YIF1A, SPNS3, HSPB8, B3GALT6, PAK4, GSTP1, ALG12, SLC4A2, DHCR7, GDF1, IL17RE, CLPTM1, HLA-A, VCP, TMUB1,
STT3B, INTS5, CD276, TMED5, SLC35E4, PIK3R2, P4HB, GPAA1, ABHD4, RTKN, AGTRAP, SPNS2, UBQLN4P1, PSKH1, HDLBP, NHERF1, PLEKHG6, TMEM151A, RAMP1, VPS18, MAN2A1, SSNA1, DNAJC1, EEFSEC, LRFN3,
WDR81, TJAP1, PRMT6, LARGE2, RENBP, CCNP, PRAP1, SLC33A2, CYP2W1, OSTM1, GLMP, SMIM1, FAM174C, ZDHHC1, YIPF2, PPIB, RHBDD3, TMEM205, TMEM51, CERS2, ELOVL5, ABCD1, SCAP, SLC7A5, PKNOX2,
BAIAP2, TMEM115, SEC61B, HS1BP3, TMEM147, PPP6R1, ISOC2, SLC16A8, TPRN, MSX2, UNC13D, TRIM47, TBC1D10B, RP11-561N12.5, C17orf107, CIC, DLK2, MAN2B1, ASPG, SYNGR2, ADAD2, RAPSN, PLCD1, SCARB1, TMEM120A,
B3GNT2, ENTPD8, ADAMTSL4, MMP15, PTDSS2, HLA-U, TSC22D4, TFEB, TMEM64, GLIS2, TMEM184B, ADRA2C, SLC25A39, TNFRSF14, DGCR2, MAP1S, TMC6, DENND1C, HYAL3, DUSP7, TREX1, FCGRT, NUDT14, TOM1, RPS6KB2,
DCPS, IGFALS, TLCD3A, UPK3A, IL17REL, HACL2, KLHL21, ASB6, STXBP2, CERS1, FUOM, NPAS1, SNTA1, SLC29A4, UAP1L1, SND1, PI4K2A, SLC22A31, PLXNB3, AGPAT1, MT-CO1, TBC1D13, TMEM214, MYRF, SIGMAR1,
TMEM125, NCOR2, ST3GAL4, CYB5R3, DPM2, ACOX2, OCA2, ACY1, MUL1, CPZ, AMIGO3, SLC4A4, TM9SF2, GALK1, KLK11, SLC27A4, SF3B5, PTH, GAA, RPRM, SEMA4A, ABCB9, PGAM2, LRRN2, NAGLU,
GBGT1, TSPAN10, ERF, PRSS33, EPHX4, TM7SF2, OPLAH, PKN1, MAPKAPK3, CRACDL, KLHDC8B, TEX2, COPE, PEX11G, HIGD2A, TMEM139, ACOT4, SLC7A1, PDPN, NT5DC2, ACER1, TTC38, PRR5, PCNX3, IFNLR1,
SEMA3B, ANAPC2, GPR143, TSKU, ADAMTSL2, ZMPSTE24, SLC9A1, CLCN2, ABCA2, ZMYND15, SCT, ZC3H3, SCAMP3, GSX2, TMEM179B, GPR137, NATD1, LDHAL6EP, BAHD1, THA1P, PHETA2, SLC5A6, MAEA, MRPS18A, SLC41A2,
KCNK13, CHADL, PIP5K1C, CYB5R2, FAM178B, SERF2, MTSS2, RPAP1, XKR8, CYB561D2, AC093787.1, KRT18P41, RBP7, RNPEPL1, PRRC2A, CDHR5, DAG1, NMRK2, ARSA, NLRX1, SLC71A2, SOX10, AC005682.6, VASN, PTK2B,
DOLK, DOLPP1, MANF, CYP27A1, CA4, SKIC2, ABR, PGLS, SARDH, SAMD4B, BTC, GTF3A, ZNF511-PRAP1, OGDH, SLC45A2, HSF1, LIPE, TMEM255A, NECTIN2, PTPN23, TCEA1P3, ITPKB, SLC3A2, HBZ, SURF4
